Organism: Mus musculus
Source: miEAA, miRWalk GO mature

microRNAs (34):
- mmu-miR-9-5p
- mmu-miR-149-5p
- mmu-miR-133a-3p
- mmu-miR-340-5p
- mmu-miR-190a-5p
- mmu-miR-19b-3p
- mmu-miR-1a-3p
- mmu-miR-133a-5p
- mmu-miR-301b-3p
- mmu-miR-16-5p
- mmu-let-7b-5p
- mmu-miR-541-5p
- mmu-miR-425-5p
- mmu-miR-362-5p
- mmu-miR-30e-5p
- mmu-miR-297a-5p
- mmu-miR-195a-5p
- mmu-miR-15a-5p
- mmu-miR-34b-5p
- mmu-miR-7b-5p
- mmu-miR-26a-5p
- mmu-miR-155-5p
- mmu-miR-17-5p
- mmu-miR-124-3p
- mmu-miR-223-3p
- mmu-miR-15b-5p
- mmu-miR-758-3p
- mmu-miR-24-3p
- mmu-miR-181a-5p
- mmu-miR-322-5p
- mmu-miR-136-5p
- mmu-miR-125b-5p
- mmu-miR-324-3p
- mmu-miR-205-5p

microRNA set: GO0007264 small gtpase mediated signal transduction
